Phenotype: abnormal gland physiology
Species: Mus musculus
Database: Mouse Genome Informatics, Mammalian Phenotype annotations of single-gene genotypes
Description: any functional anomaly of an organ that functions as a secretory or excretory organ
Identifier: MP:0002164
Synonyms: abnormal gland function; gland function abnormalities; glands: functional anomalies
Parent terms: is a endocrine/exocrine gland phenotype
Child terms with annotated genes: abnormal pancreas physiology (267); abnormal sex gland physiology (136); abnormal exocrine gland physiology (187); abnormal endocrine gland physiology (341)
Further genes annotated only to more specific terms: 655

Genes whose perturbation gives this phenotype (7):
- Apoe (apolipoprotein E): Apoe<tm1Unc>/Apoe<tm1Unc> PMID:10684907
- Slc23a2 (solute carrier family 23 (nucleobase transporters), member 2): Slc23a2<tm1Nbm>/Slc23a2<tm1Nbm> PMID:11984597
- Gsx1 (GS homeobox 1): Gsx1<tm1Ssp>/Gsx1<tm1Ssp> PMID:8631293
- Gal (galanin and GMAP prepropeptide): Gal<tm1Wyn>/Gal<tm1Wyn> PMID:9770544
- Lep (leptin): Lep<ob>/Lep<ob> PMID:6393185
- Pcsk2 (proprotein convertase subtilisin/kexin type 2): Pcsk2<tm1Dfs>/Pcsk2<tm1Dfs> PMID:9192619
- jb (juvenile bare): jb/jb PMID:9656467
